Organism: Xenopus tropicalis
Source: Alliance of Genome Resources disease annotations
Evidence codes: IEA electronic annotation

Associated genes (1):
- napb (NSF attachment protein beta): implicated via orthology, IEA based on NAPB (Hsa)

Disease: developmental and epileptic encephalopathy 107
A developmental and epileptic encephalopathy characterized by onset of seizures in the first months of life, severe global developmental delay, profound intellectual disability, progressive microcephaly, and hypotonia that has material basis in homozygous mutation in the NAPB gene on chromosome 20p11.
Identifier: DOID:0070393
Synonyms: DEE107; early infantile epileptic encephalopathy 107; NAPB-RELATED CONDITION
Parent terms: is a autosomal recessive disease; is a developmental and epileptic encephalopathy
